Organism: Homo sapiens
Source: Harmonizome dataset GeneRIF Biological Term Annotations
Set type: biological term
Association: gene-biological term associations from literature-supported statements describing functions of genes
Measurement: association by literature curation

Genes (752):
MAPK3 TCF7L2 AGTR1 RXFP3 ACE MAZ NLRP1 ERRFI1 ADAMTS16 ADRA1A S100A4 APC HFE SORL1 MIR128-2 RAB27A COX15 VEGFC RGS7 TAC1 BRCA1 HSD3B1 CNTNAP2 MIR107 PDYN
SRA1 MYBPC3 HCN4 DEFA1 IL21 PCNA SKP2 NKX3-1 CCL5 CXCR4 TP53 SUV39H2 GRIA2 ITGAM IL23A MAP1LC3A CCR2 CDSN U2AF2 CXCR1 LRP2 SGCG ITGB4 CLDN18 CCR3
PTEN GCK CD247 HSPA1B PEX6 ABCC11 KATNA1 CPB2 GRN CDC37 SPP1 CRYAA FUT1 UCHL1 ERVW-1 PRKAR1A RHOC POSTN PON1 GGCX PRKN ATP2A2 FGA FST XRCC1
PINK1 ESR1 DVL3 HNRNPH2 KITLG TNNT3 MIR552 APP MIR21 SREBF1 MAP3K1 MIR195 HLA-A MMP12 RPA1 TGFA ADRB1 INSR TMPRSS2 TMEFF2 RGS9BP IL23R TBX21 GSTM1 MIR9-2
LOX SAA1 EGFR NRG1 HBB FOXP3 TNNI3 RGS9 RPA2 CCR7 TET2 CIZ1 GDF5 SRSF3 MTDH FCGR2A DCN ALDH1A1 TGFBR3 MDM2 UHRF1 H2AZ1 MTR DVL2 F5
AMY1C ADARB1 CD34 RIPK3 OR51E1 TRB INHBA BAX NOS1 PDGFRB MUC4 FGB EZH2 F9 FYN PRELP MRE11 ATAD3A CYP2A6 CEBPA DPYSL2 INHBC AKR1D1 SUOX VPS26A
DEAF1 SLC26A6 TFR2 IFNAR2 IFNAR1 XIAP PPARG CYP2J2 POLR2A SENP1 MST1R GREB1 EDNRA BRCA2 SOD1 NEIL1 BTG2 GNAO1 ACACA TNF TMPRSS15 MLH1 CA2 SLC28A1 DRD1
GNAI1 UTS2 PLP1 MTHFR SCN5A RNU6-6P GFAP APOB SLC29A1 HCK PKP4 APOC3 ZMAT4 MTRR PPP1R12A BCL2 NRG3 CNTF ADRA2C GIP PLA2G7 HDAC1 MYCN HSD3B2 RAD54B
SLC16A4 HNF1B HLA-B MYC TLR4 APOA1 GNB5 TNFAIP3 PEX12 AMH IAPP OAS1 P2RY12 EIF4B STAT3 CD38 MIR27A SLC6A4 VPREB1 CD70 CHRM4 CYP2D6 PSD4 COMT CUL5
KCNH2 IGH HDAC6 TNRC6C BCL2L10 BIRC3 TRPV2 YARS1 OPN4 ITGAE HSPD1 IL6 GJA1 PAX3 ATOX1 MCL1 PABPC1 AGRP FCAR GPR132 AXL CHGA TRPV3 VEGFA YBX2
AGT AGO4 FGFR2 TP73 GPN3 MARCKS CALR CACNA1H CTSD ERG DUSP6 OR51E2 KRT9 NELFA GC BIRC2 IGFBP1 MC4R ACTN3 MSH6 CBL CTSW CGA HDAC7 SIRPG
CLOCK CAT FBLN1 MAPK8 AREG DDB2 REN STAT1 MYOCD ESR2 TPD52 MAOA SYK RAN H2AX LPL PRMT1 STUB1 TTR E2F3 CLEC16A HDAC2 CSF2 TF PTPN6
MUC1 HLA-DQB1 BIRC5 PSEN1 TBP FLT3 MUTYH MIR205 BAK1 MIR155 REST UIMC1 LAMC2 CLCN3 CTSC KCNMA1 B3GALT5 MIR31 PTPN22 KDM3A SACS HLA-DQA1 PLA2G10 NFKBIA GADD45A
ALDH1B1 APOE CHRM1 CBR3 U2AF1 CYP1B1 ASGR1 TLE1 OPRM1 RAD21 ACLY BMI1 TYMP GHR DNAJB6 POT1 FOXP1 CYP2E1 GH1 TRPV1 RNU6-1 RGS7BP IRF3 CYP3A5 PNPLA3
LIPG HTR3A DEFB4A TNFRSF11A AURKA PTGS1 KMT2A DIO2 KCNA5 CASP3 RUVBL1 RAC1 BDNF LRRK2 DDB1 WFS1 ADRA2B BCL2L2 DRD2 TACR1 HTR1A MIR592 IL7R IL3 REV1
LMNA HNF4A DEFA3 HBA2 TIAM1 PRKACA ADIPOQ IGF1 KCNE1 IL1RN IL15RA THPO THEMIS2 ACAN NOS3 BGN FSTL3 IL13 GRIN1 CEBPB NLRC4 NTRK2 C3 AGO3 SCN9A
NTRK1 AQP7 RBL2 PROM1 EIF2AK2 ANKS1B IL2RG ATM MTOR KIF6 SLC12A2 RGS4 KCNH1 CCNB2 CASP1 CCND1 PRLR PI3 LYN SLC2A1 ACHE WWC1 LMO2 GNL3L FSHB
RAPGEF1 CCND3 PRKDC GAB1 MIR126 POLH OGG1 PMP22 AMACR RAB27B IFNG MLF1 ILK CST3 FGFRL1 TSHR CXCL12 MSH2 MIR122 ATP6V0D1 NR3C1 TP53BP1 APEX1 COL1A1 CTCF
BCR SPAST IFNL3 KEAP1 NINJ2 ASIC1 NOTCH1 NR1H4 DKK1 EPAS1 ISG15 ABCB1 PGR MMP1 ATF6 TGFBR2 CD40 HNRNPH1 ABL1 GJB2 LORICRIN CCR6 ABI1 NFE2L2 PEX1
PKM GPR4 AKT1 INHA POMC HOXA9 IKZF1 DVL1 PRSS1 TLN1 ACE2 FOLH1 MUC2 OXSR1 MMP9 BST2 HBEGF ADORA2A HSD11B2 AMY1B MUC12 UXS1 SELP FGFR1 VCAN
CRP PEX26 UGT1A1 GATA1 HPSE MC1R BACE1 IL1R2 NPPB S100A13 CR1 FOXA1 BMP4 MIR150 NEWENTRY PLOD2 IL1B NCAM1 SERPINA1 AFF1 WNK3 GCG CXCL8 CELF1 HNF1A
FOXO1 TOP2A CD19 CDK5 TIA1 TGFB1 IL4 CD86 UGT1A6 CYP11B1 HES1 ASIC2 ITGB1 MT1A NAT1 TRPV4 MT2A DNMT1 CAMK2N2 MAPKAP1 TERT DPYD ITGA6 CYP11B2 PPARGC1A
CCKAR ERBB2 PRKCH SIGLEC1 IL10 EFEMP1 DNM2 TNFRSF14 CCN2 VCP ERBB3 CYGB SEC16B CD274 DNMT3B NFATC2 CYP19A1 CYP2C9 MPO HSPA5 CRYGD PALB2 FN1 LTBR VPS26B
NAT2 MLLT1 KCNV2 FLT1 SLC16A1 LIPE LDB3 DBH IL15 FTO SPPL2B SCARB1 HLA-DRB1 PTGS2 SLC6A3 KDM4A RB1 NDN NELFB EPO DDX17 COL3A1 PPARD GBA1 IGF1R
RAPGEF3 AMFR MIR497 ASIC3 VDR FGF21 TNFRSF11B MBP SP4 NREP SOS1 PTPRT HNF1A-AS1 MIR34A CDKL3 XRCC2 MBL2 MAL2 CD44 MT-ND1 FTH1 SERPINE1 ABRAXAS1 FABP1 DISC1
MERTK OPA1 NPM1 SRSF6 SERPINB5 H4C16 ADAMTS18 GHRL FLVCR1 CSF3 INHBB KIT HTR2A ALX4 CYP26B1 AGER DBP GUCA1A BLM TNFRSF1B LEP SCNN1A IDO2 FCN2 SRSF5
CPSF6 KCNE2 TIAL1 PGF PXDN TNFRSF9 PDCD6IP VEZF1 TLR7 HTT HGF CARM1 AGO1 GAS5 MIR221 CRLF2 MUC5AC CACNA1B RAD51B FTL TNFSF11 CFTR UGDH MAPT GADD45G
SPRY2 WT1 ACACB F2 PEX10 ITPA SIAH1 AR SEMA3B CHRM2 COCH CXADR TNNI1 IL17A MMP3 PPRC1 FGF2 TLR2 ACP1 CFLAR VHL AOC3 CDKN1A KCNQ1 MMP2
NR5A1 PAFAH2 CBFB MUC16 UGT1A TNFRSF8 CYP2C19 CYP3A4 PTPN1 ATP6V0D2 NLRP12 PEPD SIRT2 MET INS NEDD8 CR2 SNCA CXCR2 SLC9A1 ABCC1 IGFBP3 FBXO47 AGO2 MAPK1
CSPG4 ATP2C1 ANOS1 SRSF9 MUC5B IGFBP2 PYCARD CDKN2A PRNP RPS19 GRK4 HIF1A TOX3 IL17F CCR5 FMR1 AMY1A FRMD7 GATA3 MAPK15 ADRB2 CD80 MIR138-1 SP1 KDM1A
SOD2 TERC

Gene list: relative
